Organism: Saccharomyces cerevisiae S288C
Source: Alliance of Genome Resources disease annotations
Evidence codes: IEA electronic annotation

Associated genes (9):
- TIM44 (protein translocase subunit TIM44): marker via orthology, IEA based on TIMM44 (Hsa)
- CTA1 (catalase A): marker via orthology, IEA based on CAT (Hsa)
- NPP1 (nucleotide diphosphatase/phosphodiesterase NPP1): marker via orthology, IEA based on ENPP2 (Hsa)
- NPP2 (nucleotide diphosphatase/phosphodiesterase NPP2): marker via orthology, IEA based on ENPP2 (Hsa)
- PTP1 (tyrosine protein phosphatase PTP1): marker via orthology, IEA based on PTPN1 (Hsa)
- CTT1 (catalase T): marker via orthology, IEA based on CAT (Hsa)
- NPL3 (mRNA-binding protein NPL3): implicated via orthology, IEA based on SRSF6 (Hsa)
- BCK1 (mitogen-activated protein kinase kinase kinase BCK1): marker via orthology, IEA based on MAP3K8 (Hsa)
- CRN1 (coronin): marker via orthology, IEA based on CORO1C (Hsa)

Disease: proliferative diabetic retinopathy
This advanced, severe stage of diabetic retinopathy mainly occurs when many of the blood vessels in the retina close, preventing sufficient blood flow. In an attempt to supply blood to the area where the original vessels closed, the retina responds by growing new blood vessels, which is called neovascularization.
Identifier: DOID:13207
Synonyms: High risk PDR; High risk proliferative diabetic retinopathy; High risk proliferative retinopathy; PDR
Parent terms: is a diabetic retinopathy
